# microtubule anchoring at mitotic spindle pole body

Organism: Candida albicans SC5314
Source: Gene Ontology annotations
Aspect: biological process
Evidence codes: IEA electronic annotation

Any process in which a microtubule is maintained in a specific location in a cell by attachment to a mitotic spindle pole body. Microtubules attach to spindle pole bodies at the minus end.

Genes annotated directly (1):
- KAR3 (Kar3p): acts upstream of or within, IEA

Identifier: GO:1990810
Parent terms: is a microtubule anchoring at spindle pole body; is a microtubule cytoskeleton organization involved in mitosis; part of mitotic spindle assembly
